Relations of Homo sapiens PDE5A in MSigDB transcription factor motif sets, through Pathway Commons

PDE5A has its expression controlled by ELK1; GTF3A; SP1; SREBF1.